hsa04614 Renin angiotensin system
Homo sapiens, miEAA, miRWalk Pathways mature

microRNAs (34):
- hsa-miR-320a-3p
- hsa-miR-148b-3p
- hsa-miR-744-5p
- hsa-miR-155-5p
- hsa-miR-24-3p
- hsa-let-7e-5p
- hsa-miR-192-5p
- hsa-miR-484
- hsa-miR-130b-3p
- hsa-miR-615-3p
- hsa-miR-142-3p
- hsa-miR-16-5p
- hsa-miR-130a-3p
- hsa-miR-20a-5p
- hsa-miR-124-3p
- hsa-miR-17-5p
- hsa-miR-26b-5p
- hsa-miR-19b-3p
- hsa-miR-361-5p
- hsa-miR-877-5p
- hsa-miR-18a-3p
- hsa-miR-425-5p
- hsa-miR-505-3p
- hsa-miR-30e-3p
- hsa-miR-935
- hsa-miR-122-5p
- hsa-miR-30a-5p
- hsa-miR-215-5p
- hsa-miR-1296-5p
- hsa-miR-222-3p
- hsa-miR-335-5p
- hsa-miR-503-5p
- hsa-miR-1-3p
- hsa-miR-802
